NKX3-1 (NK3 homeobox 1)
Homo sapiens, ChIP-Atlas target genes

Method: ChIP-seq peaks within 1 kb of the transcription start site, averaged over public experiments; at most 1,000 genes are listed

Genes ranked by mean peak score (1000):
NPAS4, XKR7, IQSEC3, KRT4, CELSR3, HTR5A, MTRNR2L2, RAB37, GLRA1, MTRNR2L8, L1CAM, EPHA10, MYPN, RPF1, CPLX2, UGT2B10, ANP32E, DNPEP, BARHL1, UGT2B11, CHGB, TASOR, SCRT1, UGT2B28, SST,
SNAP25, CCZ1B, PNLIPRP1, TNFAIP1, IFT20, SLC25A26, TMEM9, RANBP3, SLC45A4, GDAP1L1, SLC12A5, C14orf93, KRT10, HES3, KIF18B, MAPK8IP2, NPPB, ANK1, LHFPL5, TMEM181, LRP10, CDK5RAP2, UTP14C, EIF2B5, SNX17,
EIF2B4, SEZ6, KCNK12, UNC80, HPCA, FEM1B, DNAJC6, PMEPA1, HS3ST2, PTPRN, SLC39A3, SCGN, NTSR2, CHRNB2, OTOR, NGDN, MMP24, SRRM3, SEC14L1, CHRM4, CYB5R4, ZFYVE27, GCFC2, GGACT, OGDHL,
CCDC92B, SCRT2, GRM1, PGBD5, KRTAP3-1, SLC37A4, NUP210L, NRSN1, CENPF, VGF, KRTAP20-4, TTC21B, KLF11, CDIP1, LEMD3, RNF130, ASPH, SDHD, WDR74, PCNA, SPOP, RANBP2, PTPRS, ESR1, SLC7A6OS,
PRMT7, NUDT3, RPL27, KDM3A, MAP4K5, ATL1, MFF, SCAMP5, PIK3AP1, STMN3, LIMCH1, GLYATL1, HMGA1, CYP3A43, SVOP, HK1, PIK3R3, TP53RK, NDUFAF1, VWC2L, PDE1C, PDE4C, KLRC4-KLRK1, KLRC4, PMS2,
AIMP2, FRK, CHGA, AP3B2, USP54, SEZ6L2, ASPHD1, CIAO3, PAX6, GTF3C3, RBM28, UGT2B15, GPR78, RPL10A, SLC36A4, ZNHIT3, S100A8, MTF2, ACKR4, SPIC, TPH2, TMEM179, PTDSS1, MTERF3, NME1-NME2,
NME1, DNAJC11, JAKMIP2, DHX8, GALNT12, PSMD3, YOD1, PFKFB2, NXT2, H4C3, SAE1, CLDN8, FEZF1, LRP12, HBQ1, SGTA, NUP54, RFC1, KCNH6, NOP14, GRK4, ANKRD28, CTXN3, PLEKHM3, CCNC,
IKZF3, HEMK2, BCL7C, LEPR, HDAC2, SLC25A21, PNLIPRP3, TTI2, CYCS, GALNT18, TMIGD1, NEDD4L, H4C15, H4C14, MBNL1, INTS5, KATNA1, ODC1, CDCA7, ATG2A, MNAT1, SMG5, CCZ1, GPR6, SNRPB2,
ZNF473, VRK3, MUC15, NDUFAF5, ESF1, CITED2, PKP1, SF3B5, CLDN10, PTP4A2, SIRT4, SCG3, CCDC107, RAD50, HTR1A, LRIF1, LOC112694756, TXNRD2, POLR2J3, WDR36, TRIQK, SPINT3, UTP11, SMARCD2, INTS12,
GSTCD, BICDL1, STX18, MARCHF4, HES6, PRDX1, PDE12, DHDDS, PRMT5, AKAP11, VPS29, RAD9B, PET117, KAT14, EVI5, CDC16, UTP3, GABPA, ATP5PF, H4C12, DBI, C2orf76, MRPL27, EME1, MSL2,
BCAR3, RGPD2, RGPD1, TIGD1, EIF4E2, ATP5MC3, SNRPB, LCLAT1, MRPL3, EIF3F, CMTR2, SLBP, H4C2, AIF1, H3-3B, DYRK4, RWDD1, STAT3, PPIP5K2, GIN1, CHCHD2, LNPEP, CDK5RAP1, RPL31, OPA1,
YTHDF1, MCM6, GTF2H2C, NUF2, SPHK1, ADK, TRIM44, AATF, ZNFX1, POLDIP3, ZNF547, TRAPPC2B, CCDC17, NXF1, H4C11, CRH, IPO4, TFB2M, LRRC36, GTF2H2, CNST, PEX3, HRH3, GRM2, FUS,
ADAT2, PIGL, CUL1, VWA2, CENPA, H2BC17, H2AC17, CSTF1, AURKA, RNASEH1, SIVA1, SCAMP4, NR1D1, ADAT3, ADAM22, RPS7, PMVK, EPM2A, TEX14, RAD51C, GJA10, TLE4, SRFBP1, NMS, SDHAF3,
ARFGAP3, PUS10, HDAC4, DDX1, G6PC3, MTR, CPNE9, VTA1, NMBR, CTNNB1, WTAP, SOD2, DNAH5, COX16, TINF2, PRKDC, MCM4, PDGFB, MAT2A, ABCA3, TOMM5, CCNT1, PDHB, E2F6, GTF2H2C_2,
EBAG9, SRSF6, AP3S2, FAAH, METTL2A, ITFG2, NOC3L, DRG2, ZBTB4, POLR2A, DHRS2, DTD2, NUP205, DAAM1, PBRM1, GNL3, RIOK2, VPS25, RPL38, NEURL2, CTSA, BCL7B, DNER, PHF12, TRMT2A,
RANBP1, BAG6, ADAM15, ASAH1, NPDC1, SNRPD1, RPE, ME1, RPS6, TBC1D19, GOSR2, GALK2, COPS4, TIMM21, MAP3K7CL, FBXO15, SRP19, RBBP8NL, DIABLO, TM9SF4, IFT43, ZBTB45, H4C8, CYTH1, BMS1,
GTF3A, USP14, SSR3, C12orf57, NSUN5, NDUFS7, KRR1, EFTUD2, DNAAF19, ANKRD36, METTL2B, SRSF2, MFSD11, B2M, TRIP4, TAF5, MRPS10, LRP6, HEATR5A, RABL2B, DUS3L, TACO1, SCAPER, ID2, IFT38,
C10orf88, PAQR7, GRIA2, UNC13A, FAM133B, TOR1AIP1, SPAG4, RABGGTA, TSLIG3B, CEP295, TSEN54, GOLGA8A, CASKIN2, UCKL1, CBFA2T2, PSMF1, PSMD8, NOL11, COPS7A, IFT56, TSFM, SPG11, AKAIN1, C15orf61, NOL7,
SPMIP6, TATDN3, SLC44A1, NSL1, RMND1, MRPS18C, HELQ, DCPH1, ANKRD34C, TMEM106B, TMA16, RRP1B, HSF2BP, TMEM268, SF3A3, RMND5A, PRCC, VPS52, SELENOH, RPS18, FARSB, ARL14EP, VMP1, PTRH2, PGAP2,
CCNL1, AIFM2, ALKBH2, INSR, SLC22A10, MITD1, E2F3, CPNE4, SLC13A1, LTV1, ACAD9, XKR4, SCFD1, IRF9, DCP1A, PAXBP1, NDUFS3, KBTBD4, EFNA4, RSPH3, PHF20, BSN, SEH1L, PNN, DHX36,
DCLRE1C, TMEM167B, TRPM1, OSGEPL1, TOMM34, SF3B6, MED31, FAM228B, EFCAB14, C1QTNF9, C17orf100, STAU1, NSFL1C, HLTF, DDX27, CKLF-CMTM1, CKLF, H1-2, DIS3L, CNTRL, RAP2B, BAIAP2, RBBP5, PRRG2, NOSIP,
H4C5, DMAP1, WDR11, CXCL2, CFAP92, ZCCHC3, POLR3E, NEK3, CNPY3, RPLP0, SAXO2, ESYT3, EFL1, ZNF219, STK25, KLRC2, EFHD1, LRP2BP, ANKRD37, ADIPOQ, RAMAC, POLE4, HNRNPH1, GPR158, GLS2,
ACSL6, H4C4, CCDC181, YIPF2, TM9SF1, TIMM29, RPL35A, MRPS23, DRC9, CXCL13, COPS6, C1QTNF1, AURKAIP1, MCM3, KRTAP9-6, AKAP10, IQGAP2, DPP10, CLVS1, AAR2, ZCCHC7, TLE3, TEFM, OPRM1, EIF2B3,
MAN2C1, RNF227, HSPE1-MOB4, HSPE1, HSPD1, CERS6, C2CD5, TMEM230, LAMTOR5, H3C3, SCG2, SAYSD1, RIF1, VRK2, TOGARAM1, RPS26, KLHL28, RPLP1, PRDX6, KIFC1, U2SURP, TRIM67, PGRMC2, MTHFR, TBCD,
LRRC59, URGCP, UBE2D4, STX16, POLR3B, NANP, TRAPPC6B, TMEM242, KANSL3, ZC3H7A, SHC1, GARS1, CKS1B, ACIN1, RPL23, LMCD1, HECTD1, RPL37, MRPL1, EMC4, SELENOP, PRPF6, KCNB1, TCFL5, SCAF11,
ARSG, SUPT3H, RUVBL1, CALM2, ACSL3, COXFA4, MOB4, HHIPL1, CCDC85C, ZSCAN29, ZNF391, WWOX, TUBGCP4, TTI1, TMED1, RPRD1B, NUP107, GAPDHS, DCAKD, ZNF106, CTXN2, VCPKMT, REX1BD, ZGPAT, SLC25A10,
RPL22, HSP90AB1, GINS3, ARFRP1, ZNF22, PODXL2, CREBL2, COPS2, BFSP1, TARS1, PPRC1, ZNF335, RPL29, KDSR, RUNDC3A, PROSER3, CPQ, NUFIP2, EBPL, DHRS4, ATP5F1E, ABCC6, ZNF783, RTTN, FBXL17,
ERLIN2, BATF, ACTL6B, ZNF3, MLXIP, C9orf85, ABHD17B, TMX3, RGPD6, RGPD5, CCDC88C, CCDC102B, AMTN, PGC, TJP2, PRLHR, MEX3D, USE1, RFC5, PAQR4, MRPL44, MARCHF8, EIF3B, AARS2, H3C2,
NDUFC2-KCTD14, NDUFC2, GEMIN2, MOGAT1, IKZF5, FANCL, COMMD2, ARAP2, ANO10, ACADSB, ABHD5, UBOX5, SYNJ1, FASTKD5, ARIH1, ALKBH3, TOB1, SLC6A5, SCP2, RBM25, MC1R, AIP, TDRKH, SLC35A3, RAB3C,
MAVS, CRLS1, CDK12, CCDC83, C12orf43, RPL21, MRPL19, ARL6IP1, H2BC5, PARL, HASPIN, CCDC88A, FDXR, C18orf21, ATXN2L, USP30, RNF19A, ISM1, HSPA1B, TSNAXIP1, RANBP10, NDUFA5, NBPF1, GPN1, CCDC121,
C19orf53, UBE2Q1, EIF2D, COL16A1, FMNL3, RDX, NID1, TOMM22, SAR1B, MTNR1A, FASTKD2, TSLIG1, SRSF5, RBBP4, ITPRID2, HMGN4, CDKL3, BTG1, RAD9A, DLX2, DGAT2, APTX, TSNAX, DDX18, RETSAT,
DHX29, CTR9, C4B_2, C4B, ARHGAP32, RGL2, PCSK9, NUCLEOLIN, MDP1, INO80C, C5, C4orf51, ANKHD1-EIF4EBP3, ANKHD1, RPS13, NCOA7, COX7A2, BRMS1L, ZNF337, MAPK14, KRI1, GGA2, CALM1, POLR3D, MRPL58,
EIF4A3, HEPACAM2, GINS1, DHX40, ANKRD36C, USPL1, PARP2, MVK, HMGB1, SMN2, SMN1, FAM227B, DUS1L, DTWD1, ATF3, TSSK6, RBM34, NDUFA13, LIMA1, CCAR2, AXIN2, WDR45B, TAF15, POLG, CTXN1,
NUP62, IL4I1, DIPK1A, ATF5, SPTSSA, NREP, NELFA, GDI2, EIF4A2, CCDC59, TBC1D13, MED23, KCNH4, GATAD2A, HAPSTR1, ERP27, AEBP2, MANBAL, LDAH, GRPEL1, NME6, NAGK, FAM163B, CISD1, TMEM186,
PMM2, LUC7L, KRTAP3-3, ABCB6, ZC3H10, RINT1, EPB41L4B, DUS2, DDX28, ZNF571, ZNF540, UTS2R, SMG8, DNA2, COG7, CCDC117, ADD3, SQSTM1, NAT1, SSH2, SERINC3, MESP1, ZBED11, NOL8, H2AX,
CENPP, ANAPC11, ALYREF, ZSCAN12, TMCO1, MARCHF7, EBNA1BP2, CFAP57, ZBTB35, MID1, MCCC1, ZSCAN30, THUMPD2, EZH1, ZSCAN25, SCNM1, NR1H2, MARCHF11, LYSMD1, ZKSCAN2, RPS3A, RHOB, POLR3F, LTA4H, DZANK1,
MPI, EFCAB13, CPPED1, CLU, CC2D1A, BRME1, TOB2, SNF8, SMG7, NDUFB7, ASNSD1, ASDURF, SNAPC1, NPRL2, NAGA, MTIF2, MRPS31, KAT5, CYB561D2, RPS20, IMPDH1, CYP21A2, UGGT1, TBC1D9, TAF1B,
PRR3, PPIL3, OGT, NIF3L1, LONP1, ITGB3BP, GNL1, EFCAB7, CATSPERD, NUP153, MVD, KCNC1, GTF2B, DDX19A, C2, ZNF23, NR1H3, DPH6, ACP2, HEXIM2, FBLL1, FABP1, EXD2, ELOVL3, DAXX,
CPSF1, RNMT, MIMS1, EAPP, DNAJB12, ZNF274, VARS2, UQCC2, SLX1B, SLX1A, ID1, BOLA2B, BOLA2, ZNF286A, SMC3, PSEN1, HSPB6, GINS2, FAM177A1, CCDC174, ALG1, GOSR1, DEFB132, PNPT1, NRL,
MTAP, ACTR3, TYW3, TUBGCP3, OSCP1, NEK2, NAT10, MRPL45, MAPRE2, CRYZ, ATF6, WASHC2C, SLC25A36, RUSF1, PSME3, LONP2, FTL, FAM107B, DESI2, AP4E1, ALG10B, ABCC11, XKR9, NOL10, NFKBIZ
